Organism: Candida parapsilosis CDC317
Source: Gene Ontology annotations
Aspect: molecular function
Evidence codes: IEA electronic annotation

Genes annotated directly (1):
- CPAR2_406980: enables, IEA

GO term: DNA-7-methylguanine glycosylase activity
Catalysis of the reaction: DNA containing 7-methylguanine + H2O = DNA with abasic site + 7-methylguanine. This reaction is the hydrolysis of DNA by cleavage of the N-C1' glycosidic bond between the damaged DNA 7-methylguanine and the deoxyribose sugar to remove the 7-methylguanine, leaving an abasic site.
Identifier: GO:0043916
Parent terms: is a alkylbase DNA N-glycosylase activity
